Organism: Homo sapiens
Source: Harmonizome dataset GO Biological Process Annotations 2023
Set type: biological process
Association: gene-biological process associations from curated gene annotations
Measurement: association by literature curation

Genes (112):
ABCB1, ACVR1B, ANAPC1, ANAPC2, ARPP19, AURKA, BCAT1, BRSK1, BRSK2, CACUL1, CAMK2A, CCDC57, CCNA1, CCNA2, CCNB1, CCNB2, CCNB3, CCND1, CCND2, CCND3, CCNE1, CCNE2, CCNF, CCNG1, CCNG2,
CCNI, CCNI2, CCNJ, CCNJL, CCNO, CCNP, CCNY, CDC23, CDC25A, CDC25B, CDC25C, CDC27, CDC34, CDC7, CDK1, CDK14, CDK2, CDK3, CDK4, CDK6, CDKN1A, CDKN1B, CDKN3, CHEK2, CHMP2A,
CHMP4A, CHMP7, CLASP1, CLASP2, CTDP1, CUL1, CUL2, CUL3, CUL4A, CUL4B, CUL5, DBF4, DNM2, E2F1, E2F3, EIF4E, EIF4EBP1, ENSA, EPS8, FBXL15, FBXL7, FOXM1, GPR132, GSPT1, HINFP,
KDM8, KHDRBS1, LATS1, LATS2, LCMT1, MASTL, MELK, MYC, NES, PHF8, PIM2, PKMYT1, PLCB1, PLK1, PLK2, PLK3, POLE, PPME1, PPP2R2D, PPP6C, RCC1, RPS6KB1, SPAST, SPDYA, TACC3,
TAF2, TPD52L1, TRIM71, UBE2A, UBE2C, UBE2S, USH1C, USP26, USP29, USP37, WEE1, ZNF324

Gene set: mitotic cell cycle phase transition
The cell cycle process by which a cell commits to entering the next mitotic cell cycle phase. (Gene Ontology, GO_0044772)
Link: http://amigo.geneontology.org/amigo/term/GO_0044772
